# Kif13a

Organism: Mus musculus
Source: miEAA, miRTarBase mature

microRNAs (3):
mmu-miR-340-5p, mmu-miR-190a-5p, mmu-miR-15a-5p
